Organism: Rattus norvegicus
Source: Rat Genome Database disease ontology annotations
Evidence codes: ISO sequence orthology

Genes annotated directly (1):
- Idh3b (isocitrate dehydrogenase (NAD(+)) 3 non-catalytic subunit beta): ISO from CTD; ISO from OMIM; ISO from ClinVar PMID:18806796

Disease: retinitis pigmentosa 46
A retinitis pigmentosa that has material basis in mutation in the IDH3B gene on chromosome 20p13.
Identifier: DOID:0110409
Synonyms: autosomal recessive retinitis pigmentosa, IDH3B-related; IDH3B-RELATED CONDITION; IDH3B-RELATED DISORDERS; RP46
Parent terms: is a retinitis pigmentosa
